# aspartate biosynthesis

Organism: Homo sapiens
Source: HumanCyc, ConsensusPathDB

Genes (2):
GOT1, GOT1L1
